Organism: Rattus norvegicus
Source: Rat Genome Database, Mammalian Phenotype annotations

Genes whose perturbation gives this phenotype (1):
- Gja8 (gap junction protein, alpha 8): PMID:27871290

Phenotype: decreased kidney glutathione peroxidase activity
reduced ability to catalyze the reaction: 2 glutathione + hydrogen peroxide = oxidized glutathione + 2 H2O in kidney tissue
Identifier: MP:0012577
Synonyms: decreased kidney GSH peroxidase activity; reduced kidney glutathione peroxidase activity; reduced kidney GSH peroxidase activity
Parent terms: is a decreased glutathione peroxidase activity; is a abnormal kidney glutathione peroxidase activity; is a decreased kidney enzyme/coenzyme activity
